Organism: Danio rerio
Source: Gene Ontology annotations
Aspect: biological process
Evidence codes: IMP mutant phenotype

Genes annotated directly (1):
- pitpnc1a (phosphatidylinositol transfer protein cytoplasmic 1a): acts upstream of or within, IMP PMID:30089250

GO term: regulation of circadian sleep/wake cycle, wakefulness
Any process that modulates the rate, frequency, or extent of the wakeful phase of the circadian sleep/wake cycle. The wakeful phase is the part of the circadian sleep/wake cycle where the organism is not asleep.
Identifier: GO:0010840
Parent terms: is a regulation of circadian sleep/wake cycle
Regulates: regulates circadian sleep/wake cycle, wakefulness
